# PMC5321451-pone.0172498.s008.xlsx-up MM Vs N-Unnamed 7

Organism: Homo sapiens
Source: Enrichr library Rummagene signatures
Set type: gene sets mined from supplementary tables of open-access papers
Resource: https://rummagene.com/

Labelled up (499):
FKBP10 ITGA4 GLUD1 CCL3L3 CHM PBX2 TFEC LRRTM4 SLC2A3 METTL21A TUBB2B INPP5F SNCA TUBB4A ANKRD10 HAUS6 IGHMBP2 FNDC3B KIF23 PLXNC1 MEGF10 MAGEA2 TRAK2 CD163 PTPRJ
KCNQ5 SLC13A3 SPRED1 RGS4 OLIG1 C1QB SLC43A3 BST2 CXCL9 RGS1 LRMDA PDE3B PNMA8A CPAP ETV1 B4GALT6 ETV4 MND1 PRKAR1A PNMA2 SDAD1 CCL5 EDEM3 SPC25 SHC4
GPR39 GLUD2 ST3GAL6 TPX2 ZBTB10 WIPF1 HSPD1 CYBB CXCL13 MATR3 RNF157 ELOVL2 CPN1 EDNRB CEP41 AP2B1 MAGEA8 GTF2H2C DTL PLOD3 SOX5 DISC1 PLEKHA2 MAGEA9B MYO10
DLX1 KIAA1549L CHST5 PIP5KL1 CTCFL SLC25A13 HSP90AB3P SNX10 PLA2G2D IFNG CCL3 TMEFF1 AKAP6 IGSF11 TRIM77 LEF1 STEAP1 HEY1 LOXL4 SLC45A2 TRIM51 SEZ6L2 IGF2BP3 UBE2T ASB9
BUB1 DNAJC13 HELZ MS4A7 WWTR1 TBC1D7 FCGR2A GABBR1 MMP8 GPR19 MAGEA6 SGCD RHOBTB3 LYPD1 GAS7 NKAIN4 SGO2 MMP16 SLC16A4 CITED1 BFAR MAGEA12 TRIM9 FKBP14 ETV5
BCAT1 NES ATP8A2 DCBLD2 SRGAP1 GPR180 PLP1 HSPH1 GNG4 MAGEA3 LZTS1 CDK2 PLAT ASAH1 DDR2 ORAI2 AP1S2 ZNF106 CALU COL11A2 KIF14 MKI67 CHST6 MAGEA1 MBP
GPR158 ST7 HOXA11 ALX1 BTN2A1 POLR2F TNFSF4 MPDZ HOXD13 EXO1 SRGAP2 KMO GREB1 STK32A BACE2 TRIM49D1 TRIB2 DPY19L1 RRM2 SEMA3A GDF15 FCRLA FMNL2 HOXB7 C4B_2
TLNRD1 CFI GLMP WARS1 MTPN DUSP6 PRTG KIF20A FSTL5 ANP32CP LPGAT1 STEAP1B SOX10 NOX4 TIMP2 RLBP1 MAGEA4 CTSS CCL4L1 LRP2 DENND4B CXCL10 UGGT2 EPSTI1 MPPED2
FRMD5 TPR MS4A1 LRGUK FYN TRIM49B TNFSF13B GBP2 SLC2A13 ZNF12 MAGEA10 KLHL6 BLM GPX8 DNAH14 SULF1 TMPO PLA1A ITM2C CEP350 CHST11 DLGAP1 CDK6 FCRL5 KCNJ10
C4B SH2D1A EYA1 PHACTR1 PLEKHO2 TIGD4 HMCN1 IDO1 PDP1 DMXL2 VXN MNDA LDHB RGS20 GDF11 MSANTD3-TMEFF1 SOX6 DCSTAMP DENND5B TRIM49C SLC16A1 DLL3 FAM167B DCT CLIC4
ARPC1B MAGEC2 CENPL ANLN GAS2L3 SRGN PCDH9 ANKRD44 EN2 MITF SLAMF7 UBFD1 SLC5A3 PSRC1 CFAP20DC SLC26A4 TRIM64 TRIM51G BICD1 NOL4L FAXC CXCL11 BATF2 TRIM43B SHISA2
SP100 COL22A1 TRIM43 RANBP17 TFPI2 MAGEA11 FCRL3 TAF1A MAP9 STAT1 CCDC88A ABL2 SERPINE2 SORCS1 ZNF280B ASB4 STAG2 ZNF880 POSTN PEG10 BTN2A3P NR4A2 HSP90AB1 C1QA MAGEA2B
CDC42BPA DLC1 ICAM1 NID1 CDH19 RSF1 TNFRSF17 ERC1 KHDRBS3 PTPRG MSI2 QPRT PHTF1 FOXD3 GNG2 POPDC3 PLOD2 FCGR3B BEST1 ZNF146 CD8A TRIM49D2 ZC3H7A ALDH1A3 TMEM230
CDC5L SOX8 PLEKHB1 CHD9 MMP14 KDELR3 GZMH C1QC MIA ST6GALNAC3 CLCN5 ZNF281 SAMD9L FCGR1BP CCL3L1 SULT1C2 M6PR GPR85 ARHGAP5 KIF18A SYT11 CHL1 SPRY4 GFI1 FMN1
VMP1 FLOT1 MSH6 CNST PCDHB6 SLC4A4 ENTHD1 CTSZ TRIM49 FAM78B MINAR1 AKAP12 ZNF697 LOXL3 CIP2A CTNNA2 KLRC4-KLRK1 EYA4 MS4A4A HSPA4 S100A1 RBMS3 NRP2 ANP32E PYHIN1
HACD3 CD300LF AGPS VCAN ESM1 BAMBI NPAS3 PRRC2C TYR E2F7 HOXB8 NHLRC3 COLGALT2 SLC2A14 IL6ST BTN2A2 POU3F2 IRF4 PRSS33 NUF2 SALL1 C2 TOP2A RDH8 HRK
ZNF322 FUT8 ARMC9 GJC1 BOD1L1 CCR1 ARNT2 PAX3 FCGR1A C4A RNF144A FCGR3A SKAP2 TRIM64B NRIP3 PHLDA1 IFNAR2 PLAUR SCG2 PAQR8 TRIM64C TBX2 RDX GTF2H2 GJB1
GBP1 PSPH CBX3 STRIP2 NLGN1 ZIC1 KLRK1 MS4A4E METRN USP51 MYH10 RAB29 ZNF334 BCL2A1 FCRLB KIF3C ANP32A AKT3 PCDHA1 COTL1 CCL4L2 VLDLR PCSK1 ADAM10 HMGA2
ARHGAP15 SLC35B4 CNIH3 BLOC1S6 CCL18 ANKRD28 RAB7A LSAMP FKBP7 GBP3 CCL4 AIM2 SMARCA1 CD38 CA14 CXCR4 TGM2 CPA2 OTUD7B GPM6B EOMES HIVEP3 BBX CRTAP ARHGAP30
TNFRSF21 DGKI CENPF LGALS3BP APOC2 GTF2H2C_2 GZMB IL13RA2 PREX1 ITGB3 SPP1 CMTM5 BIRC7 OLIG2 CRACD PTP4A1 GYPC GAPDHS S100B BBS12 CEP170 ABCB5 LYPD8 MAGEA9

Study: PMC5321451
